Relations of Homo sapiens GRIA4 in curated interaction databases, through Pathway Commons

GRIA4 interacts with ABHD5 (IntAct/BioGRID) [PMID 32296183]; ACTB (BioGRID) [PMID 20131911]; ACTN1 (HPRD) [PMID 16190873]; CACNG2 (BioGRID/HPRD) [PMID 11140673]; CAD (BioGRID) [PMID 20131911]; CAMK2A (IntAct) [PMID 10366608]; CAMK2G (HPRD) [PMID 10366608]; DDX3X (BioGRID) [PMID 20131911]; DHX9 (BioGRID) [PMID 20131911]; EPB41 (BioGRID) [PMID 12574408]; EPB41L1 (BioGRID/HPRD) [PMID 12574408]; EPB41L3 (BioGRID) [PMID 12574408]; ESR2 (BioGRID) [PMID 29509190]; GRIA1 (BioGRID/HPRD) [PMID 9466455]; GRIA3 (IntAct/BioGRID) [PMID 28514442, 33961781]; GRIP1 (BioGRID) [PMID 11891216]; HNRNPK (BioGRID) [PMID 20131911]; HNRNPM (BioGRID) [PMID 20131911]; IQGAP1 (HPRD) [PMID 16190873]; MYH10 (BioGRID) [PMID 20131911]; MYH9 (BioGRID) [PMID 20131911]; PICK1 (BioGRID/HPRD) [PMID 10027300, 11891216]; PRKACA (IntAct/HPRD) [PMID 10366608]; PRKCA (HPRD) [PMID 10366608]; PRKCG (BioGRID/HPRD) [PMID 12471040].
GRIA4 interacts with PTBP3 (IntAct) [PMID 22575643]; RBM14 (BioGRID) [PMID 20131911]; SDCBP (BioGRID/HPRD) [PMID 11891216]; SYNCRIP (BioGRID) [PMID 20131911]; TUBA1B (BioGRID) [PMID 20131911]; TUBB4B (BioGRID) [PMID 20131911]; VIM (BioGRID) [PMID 20131911].